Organism: Caenorhabditis elegans
Source: WormCat

Genes (16):
rpb-10, rpap-3, rpb-4, rpb-8, F56B3.4, rpb-11, rpoa-2, rpap-2, rpb-2, rpb-9, rpb-3, ama-1, rpb-5, rpb-7, rpb-12, rpb-6

Category: Transcription: general machinery: RNA Pol II: subunit
